microRNA: rno-miR-452-5p
Species: Rattus norvegicus
Database: miRDB v6.0
Method: targets predicted by MirTarget, scored from 50 to 100; a score above 80 is most likely real

Predicted targets, score 80 to 90 (68):
Apool, Bmerb1, Btbd7, C1h9orf40, Cd99l2, Cdh9, Cdk17, Chsy1, Colec10, Cpeb4, Creb5, Crebzf, Dmtf1, Elavl2, Elavl4, Emc8, Epm2aip1, Ermn, Gabpa, Glyatl2, Gpr137c, Grhpr, Grm3, Gxylt1, Hmgn5,
Igf1, Kitlg, Klhl24, Lamc1, Lmbrd2, Lrrtm2, Lyrm2, Lyve1, Naa50, Nap1l5, Neurod6, Nexmif, Nrsn2, Osbpl8, Pacsin2, Pals2, Papss1, Pdik1l, Pgm2l1, Piwil1, Ppfibp2, Ppp1r10, Prpf4b, Ptprj, Rfx5,
Rnf139, Rnf180, Scx, Sf3b1, Siah1, Sla, Slc39a10, Slc7a2, Smad4, Smim15, Son, Tbc1d14, Tent4b, Tomm70, Vstm5, Xkr6, Ypel5, Zmat3

Predicted targets, score 90 to 100 (32):
- Hapstr1 (HUWE1 associated protein modifying stress responses)
- Kcnh5 (potassium voltage-gated channel subfamily H member 5)
- Cntn3 (contactin 3)
- Glud1 (glutamate dehydrogenase 1)
- Tes (testin LIM domain protein)
- Sumo3 (small ubiquitin-like modifier 3)
- Zfp592 (zinc finger protein 592)
- Plpp6 (phospholipid phosphatase 6)
- Polr1f (RNA polymerase I subunit F)
- Xrcc2 (X-ray repair cross complementing 2)
- Apold1 (apolipoprotein L domain containing 1)
- Gmcl1 (germ cell-less 1, spermatogenesis associated)
- Uba6 (ubiquitin-like modifier activating enzyme 6)
- Dr1 (down-regulator of transcription 1)
- Add3 (adducin 3)
- Bzw1 (basic leucine zipper and W2 domains 1)
- Rnf138 (ring finger protein 138)
- Poli (DNA polymerase iota)
- Slc8a3 (solute carrier family 8 member A3)
- Mastl (microtubule associated serine/threonine kinase-like)
- Srp54a (signal recognition particle 54A)
- Tph1 (tryptophan hydroxylase 1)
- Rps6ka3 (ribosomal protein S6 kinase A3)
- Mtbp (MDM2 binding protein)
- Bicd2 (BICD cargo adaptor 2)
- Phex (phosphate regulating endopeptidase X-linked)
- Hmgb3 (high mobility group box 3)
- Tfap2b (transcription factor AP-2 beta)
- Rtp3 (receptor (chemosensory) transporter protein 3)
- Cnppd1 (cyclin Pas1/PHO80 domain containing 1)
- Anks1b (ankyrin repeat and sterile alpha motif domain containing 1B)
- Mark4 (microtubule affinity regulating kinase 4)

Transcript models since retired from RefSeq, score 80 or more (2):
NM_001107095, NM_139263
